head movement increased
Caenorhabditis elegans, WormBase phenotype annotations

Animals exhibit an increase in the movement of the most anterior portion of the body to a new location compared to control.

Identifier: WBPhenotype:0002305
Parent terms: is a head behavior variant; is a head movement variant

Genes whose perturbation gives this phenotype (1):
- pezo-1 (Piezo-type mechanosensitive ion channel component 1): (allele) WBPaper00066270
